# TG(18:1(11Z)/20:1(11Z)/20:2n6)

Organism: Homo sapiens
Source: Harmonizome dataset HMDB Metabolites of Enzymes
Set type: metabolite
Association: protein-metabolite associations by manual literature curation
Measurement: association by literature curation

Genes (34):
APOA1 APOA4 APOA5 APOB APOC3 APOE CD36 CEL CES1 CETP CPT1A CPT1B CPT2 DGAT1 DGAT2 LIPA LIPC LIPE LIPF LIPG LPL MGLL MOGAT1 MOGAT2 MOGAT3
MTTP P4HB PLB1 PNLIP PNLIPRP1 PNLIPRP2 PNPLA3 PNPLA4 SLC27A1

Link: http://www.hmdb.ca/metabolites/HMDB49311
